ABalpaaapp
Caenorhabditis elegans, WormBase anatomy annotations

embryonic cell

Identifier: WBbt:0006262
Parent terms: is a embryonic cell

Genes expressed here (5):
- egl-18 (Putative transcription factor egl-18): WBPaper00004833
- elt-6 (Transcription factor elt-6): WBPaper00004833
- eor-1 (C2H2-type domain-containing protein;Zinc finger protein): WBPaper00040986
- hcp-3 (Histone H3-like centromeric protein hcp-3): uncertain, WBPaper00005281
- rad-54.L2 (Helicase ARIP4;Helicase ATP-binding domain-containing protein): WBPaper00040986
